Organism: Homo sapiens
Source: miEAA, NPInter mature

microRNAs (1):
hsa-miR-106a-3p

microRNA set: RP11-783N5.1
